# abnormality of the basal ganglia

Organism: Homo sapiens
Source: Harmonizome dataset HPO Gene-Disease Associations
Set type: phenotype
Association: gene-phenotype associations by mapping disease genes to disease phenotypes
Measurement: association by data aggregation

Genes (40):
- AIFM1 (apoptosis inducing factor mitochondria associated 1)
- ATR (ATR checkpoint kinase)
- CA2 (carbonic anhydrase 2)
- CASR (calcium sensing receptor)
- CPT2 (carnitine palmitoyltransferase 2)
- CYP2U1 (cytochrome P450 family 2 subfamily U member 1)
- ERCC3 (ERCC excision repair 3, TFIIH core complex helicase subunit)
- ERCC6 (ERCC excision repair 6, chromatin remodeling factor)
- ERCC8 (ERCC excision repair 8, CSA ubiquitin ligase complex subunit)
- ETHE1 (ETHE1 persulfide dioxygenase)
- FAM111A (FAM111 trypsin like peptidase A)
- FOXP2 (forkhead box P2)
- FTL (ferritin light chain)
- GFM1 (G elongation factor mitochondrial 1)
- GJA1 (gap junction protein alpha 1)
- GNAS (GNAS complex locus)
- IFIH1 (interferon induced with helicase C domain 1)
- LRRK2 (leucine rich repeat kinase 2)
- MMUT (methylmalonyl-CoA mutase)
- MT-ND6 (mitochondrially encoded NADH dehydrogenase 6)
- PANK2 (pantothenate kinase 2)
- PDE8B (phosphodiesterase 8B)
- PDGFB (platelet derived growth factor subunit B)
- PDGFRB (platelet derived growth factor receptor beta)
- PDHA1 (pyruvate dehydrogenase E1 subunit alpha 1)
- PRKN (parkin RBR E3 ubiquitin protein ligase)
- PRNP (prion protein (Kanno blood group))
- PSMB8 (proteasome 20S subunit beta 8)
- RNASEH2B (ribonuclease H2 subunit B)
- SAMHD1 (SAM and HD domain containing deoxynucleoside triphosphate triphosphohydrolase 1)
- SCO2 (synthesis of cytochrome C oxidase 2)
- SLC20A2 (solute carrier family 20 member 2)
- SLC46A1 (solute carrier family 46 member 1)
- SUCLA2 (succinate-CoA ligase ADP-forming subunit beta)
- TK2 (thymidine kinase 2)
- TREM2 (triggering receptor expressed on myeloid cells 2)
- TREX1 (three prime repair exonuclease 1)
- TYROBP (transmembrane immune signaling adaptor TYROBP)
- VPS13A (vacuolar protein sorting 13 homolog A)
- VRK1 (VRK serine/threonine kinase 1)

Link: http://compbio.charite.de/hpoweb/showterm?id=HP:0002134
